Organism: Mus musculus
Source: MSigDB 2026.2.Mm, GO biological process

Members (25):
Bmp2, Cadm1, Cldn1, Cldn10, Cldn11, Cldn12, Cldn14, Cldn15, Cldn16, Cldn17, Cldn18, Cldn19, Cldn2, Cldn22, Cldn23, Cldn3, Cldn4, Cldn5, Cldn6, Cldn7, Cldn8, Cldn9, Cx3cl1, Dscaml1, Esam

Gene set: GOBP_CALCIUM_INDEPENDENT_CELL_CELL_ADHESION
calcium-independent cell-cell adhesion
Exact source: GO:0016338
